# Joubert syndrome 40

Organism: Rattus norvegicus
Source: Rat Genome Database disease ontology annotations
Evidence codes: ISO sequence orthology

A Joubert syndrome that is characterized by developmental delay, postaxial polydactyly, subtle midline notching or clefting of the upper lip, hypotonia, and the 'molar tooth sign' on brain imaging and that has material basis in compound heterozygous mutation in the IFT74 gene on chromosome 9p21.2.

Genes annotated directly (1):
- Ift74 (intraflagellar transport 74): ISO from OMIM; ISO from ClinVar PMID:25741868

Identifier: DOID:0061343
Synonyms: JBTS40
Parent terms: is a Joubert syndrome
